negative regulation of smooth muscle cell apoptotic process (GO:0034392)
Homo sapiens, miEAA, GO Annotations indirect mature

microRNAs (176):
hsa-miR-1227-3p, hsa-miR-4768-5p, hsa-miR-1304-5p, hsa-miR-4649-3p, hsa-miR-20a-5p, hsa-miR-20b-5p, hsa-miR-4738-3p, hsa-miR-5001-3p, hsa-miR-520d-3p, hsa-let-7e-5p, hsa-miR-4753-3p, hsa-miR-1252-3p, hsa-miR-6778-3p, hsa-miR-302e, hsa-miR-3689c, hsa-miR-155-5p, hsa-miR-4728-5p, hsa-miR-221-3p, hsa-miR-6086, hsa-miR-126-3p, hsa-miR-520g-3p, hsa-miR-4729, hsa-miR-4478, hsa-miR-640, hsa-miR-520a-3p,
hsa-miR-6880-5p, hsa-miR-183-5p, hsa-miR-6867-5p, hsa-miR-6851-5p, hsa-miR-103a-2-5p, hsa-miR-190a-3p, hsa-miR-4273, hsa-miR-6821-3p, hsa-miR-302a-3p, hsa-miR-6873-3p, hsa-miR-526b-3p, hsa-miR-539-5p, hsa-miR-302c-3p, hsa-miR-514a-3p, hsa-miR-3689d, hsa-miR-3646, hsa-miR-6513-5p, hsa-miR-764, hsa-miR-7160-5p, hsa-miR-17-5p, hsa-miR-26a-5p, hsa-miR-5011-5p, hsa-miR-214-5p, hsa-miR-6788-5p, hsa-miR-128-3p,
hsa-miR-6499-3p, hsa-miR-130b-5p, hsa-miR-30b-3p, hsa-miR-24-3p, hsa-miR-149-3p, hsa-miR-373-3p, hsa-miR-7847-3p, hsa-miR-485-5p, hsa-miR-484, hsa-miR-302b-3p, hsa-miR-3124-3p, hsa-miR-18b-5p, hsa-miR-377-5p, hsa-miR-28-5p, hsa-miR-6799-5p, hsa-miR-514b-3p, hsa-miR-665, hsa-miR-6844, hsa-miR-186-3p, hsa-miR-421, hsa-miR-10a-3p, hsa-miR-495-3p, hsa-miR-299-3p, hsa-miR-29c-3p, hsa-miR-377-3p,
hsa-miR-6771-3p, hsa-miR-106a-5p, hsa-miR-940, hsa-miR-1305, hsa-miR-202-3p, hsa-miR-520b-3p, hsa-miR-223-5p, hsa-miR-378a-5p, hsa-miR-3065-5p, hsa-miR-1827, hsa-miR-580-5p, hsa-miR-6833-3p, hsa-miR-603, hsa-miR-7158-5p, hsa-miR-7106-5p, hsa-miR-27a-3p, hsa-miR-21-5p, hsa-miR-3197, hsa-miR-7-5p, hsa-miR-3689a-3p, hsa-miR-93-5p, hsa-miR-5571-5p, hsa-miR-6811-3p, hsa-miR-5092, hsa-miR-98-5p,
hsa-miR-148b-3p, hsa-miR-26b-5p, hsa-miR-372-3p, hsa-miR-106b-5p, hsa-miR-6829-3p, hsa-miR-6738-3p, hsa-miR-6765-5p, hsa-miR-30c-2-3p, hsa-miR-3689b-3p, hsa-miR-302a-5p, hsa-miR-6883-5p, hsa-miR-95-5p, hsa-miR-6791-3p, hsa-miR-6739-3p, hsa-miR-6785-5p, hsa-miR-7159-5p, hsa-miR-150-5p, hsa-miR-8064, hsa-miR-455-5p, hsa-miR-30c-1-3p, hsa-miR-199a-3p, hsa-miR-7156-5p, hsa-miR-505-3p, hsa-miR-6884-5p, hsa-miR-6790-3p,
hsa-miR-1277-5p, hsa-miR-520h, hsa-miR-483-3p, hsa-miR-4284, hsa-miR-4727-5p, hsa-miR-6516-5p, hsa-miR-520e-3p, hsa-miR-628-3p, hsa-miR-455-3p, hsa-miR-520c-3p, hsa-miR-211-3p, hsa-let-7i-5p, hsa-miR-519d-3p, hsa-miR-129-5p, hsa-miR-297, hsa-miR-576-5p, hsa-miR-574-5p, hsa-miR-512-3p, hsa-miR-92a-3p, hsa-miR-567, hsa-miR-335-5p, hsa-miR-8485, hsa-miR-125a-3p, hsa-miR-6779-5p, hsa-miR-190b-5p,
hsa-miR-29b-3p, hsa-miR-410-3p, hsa-miR-7977, hsa-miR-6780a-5p, hsa-miR-302d-3p, hsa-miR-3934-5p, hsa-miR-3122, hsa-miR-130b-3p, hsa-miR-6847-3p, hsa-miR-3929, hsa-miR-4662a-3p, hsa-miR-190a-5p, hsa-miR-6836-3p, hsa-miR-887-5p, hsa-miR-450a-1-3p, hsa-miR-133a-3p, hsa-miR-29a-3p, hsa-miR-6840-3p, hsa-miR-4711-3p, hsa-miR-1273h-5p, hsa-miR-6134, hsa-miR-3913-5p, hsa-miR-124-3p, hsa-miR-5688, hsa-miR-1-3p,
hsa-miR-6514-3p
